meningococcal
Homo sapiens, Harmonizome dataset GeneRIF Biological Term Annotations

Set type: biological term
Association: gene-biological term associations from literature-supported statements describing functions of genes
Measurement: association by literature curation

Genes (30):
ADAMTS13, ADD1, ADRB1, C5, C6, C7, CD14, CD44, CD46, CEACAM1, CFB, CFH, CPB2, CRP, FCGR3B, IL4, LY96, MBL2, MIF, MMP8, PTX3, SERPINE1, SERPING1, TF, TLR2,
TLR3, TLR4, TLR9, TNF, VTN
